Organism: Homo sapiens
Source: ChEA3, GTEx co-expression library
Content: the 300 genes whose expression follows the factor's most closely across GTEx samples

Co-expressed genes (300):
ATP4B, SLC60A1, CLIC6, CBLIF, ATP4A, KCNE2, SLC9A4, SLC26A9, CA9, CYSTM1, VSIG2, XYLT2, CCKBR, TRIM50, LIPF, PGC, CTSE, ANXA10, GPRC5C, CLDN18, SMIM11, PSCA, NCOA7-AS1, PGA5, GATA6-AS1,
B4GALNT3, TFF2, PGA4, PDILT, MECOM, MUC6, RFLNA, TRIM74, PRDM16-DT, VSIG1, MYH13, EPN1, CCKAR, ESRRB, MUC5AC, SULT1C5P, DGKD, PIK3C2G, MUC1, LINC00365, SULT1C2, PGA3, GPR155, C9orf152, GKN1,
ADAM28, TFF1, GKN2, TRIM73, SLC2A12, LINC02381, MCIDAS, VWA2, ATP5F1A, CAPN9, GHRL, SLC4A2, AKR7A3, CAPN8, COL2A1, ANKMY2, ALDH1A1, CXCL17, LINC00261, FMO5, IDH2, FER1L4, KCNQ1, ECI2, RAP1GAP2,
HNF1A-AS1, SLC9A2, EPN3, TMEM161B, GRIP2, FRMD1, CYP2S1, TMEM238L, TMEM92, ATP5F1B, PDHA1, ACSS1, MUCL3, CA2, ATP1B1, CHIA, C21orf140, ATXN7L3B, SSTR1, AKR1B10, AUH, NDUFV1, MYRF, OSBPL7, DBT,
BAIAP2L1, PEX7, RASSF6, DGLUCY, ATP5F1C, MRPL27, UQCRC1, SYNPR-AS1, NDUFA10, TRAK1, UQCRC2, PALM3, MPC2, STARD10, FOXA2, FER1L6, PCAT18, ATP5PO, AIFM1, NNT, TBC1D14, TOX3, ATP5PB, SDHA, MRS2,
ACO2, SLC9A1, FOXP4, CMTM4, GCNT4, AGR2, ATP5MC3, DUSP19, NDUFS1, CYC1, GLOD4, ABCC5, GATA5, PDHX, PTGDR2, TUFM, RAB4A, ECSIT, KIAA0319L, NDUFS2, MDH1, SLC25A3, ADA, GALE, GCNT2,
DLD, SLC5A5, GOT1, MAP3K21, NDUFA9, IMMT, TMEM171, GATA6, PXMP2, MRPL35, GHITM, SGSM3, HIP1R, A4GNT, ARSD, COX16, NQO1, NEDD4L, UQCRFS1, REP15, NDUFB5, ASAH2, VDAC1, MATCAP2, COX7B,
CHRNA7, RFX6, SEMA3B-AS1, COX5A, COA3, BZW2, UQCRQ, ATP5MC1, COX4I1, NDUFA6, BCAT2, KIAA1958, GOT2, DUSP4, FMO6P, LIPH, INSRR, SDHB, ERLN, LINC00967, UPRT, SMIM22, COX8A, SLC41A1, SH3YL1,
SLC9A3, FOXQ1, CYCS, PRR15L, KLHDC2, MRPS23, FAM177B, COQ9, NDUFC1, UQCR10, RTN4IP1, C11orf52, IDH3B, PCCA, ATP5MG, CS, ATP5PD, GATA4, NDUFA5, HMOX2, LDHB, ARL14, APOO, GPT2, HADHB,
COX7C, B3GNT3, SLC25A4, NDUFS3, ZNF385B, GFM2, MRPS7, COX5B, ACP1, CAPN13, ESRRA, ASB11, ATRN, HOMER2, OGDH, CHP1, PNPLA4, ERN2, SAMM50, FH, SIDT2, SUCLG2, KRTCAP3, NDUFA1, ENAM,
ELAPOR1, SLC25A5, ABHD2, FUT9, GPER1, MPC1, COXFA4, NDUFAB1, SUCLG1, S100P, NLRP9, CREB3L1, FOXA3, SLC38A11, ATP5MC2, AMACR, ZNF69, ZFPM1, LHX5, AFG3L2, VILL, MRPL50, NDUFB9, ATP5PF, HID1,
PRDX5, MLPH, NDUFB11, PPP1R37, NECAB3, PTGES2, PDHB, NDUFB3, SMIM20, UQCC1, LINC01342, MRPL16, PLEKHJ1, NDUFA8, COX6B1, MARK3, RAB11FIP2, MICU2, ANKRD22, ARHGEF28, KGD4, UMAD1, ACADM, TXNRD2, MISP3

Transcription factor: ESRRG (estrogen related receptor gamma)
